# TCCPAN2

Organism: Homo sapiens
Source: Harmonizome dataset DepMap CRISPR Gene Dependency
Set type: cell line
Association: gene-cell line associations by sensitivity of cell line to gene knockdown
Measurement: relative cell proliferation

cell line derived from pancreas (Cancer Cell Line Encyclopedia)

Genes (272):
LMNTD1 LPA VASP BHLHE41 ID1 NKTR BMAL2 EPX DNAI7 ZNF10 TM4SF18 IFT38 MYL12A NMRK1 HNF1A MYRF CRISP1 MPI ANHX MTR CFAP58 HNF4A PPP2R5D NCSTN SGCA
CHST8 CABYR MYO10 ZNF891 COL1A1 MTHFSD CORO7 NUP37 UFSP2 MKI67 OSBPL2 DYNC1LI2 TRAP1 GPR26 OR1F1 ZNF84 WRN TSSK2 PRSS27 SCRIB PBX4 DOCK5 ETV3L GNPNAT1 FUT9
SLC12A7 SRC HMOX2 KMT2E IPO8 CHAMP1 MFF DLGAP5 RDH13 CRIPT RAF1 DNAAF5 TSSK6 PLEK CNPY2 PSENEN ZNF26 NKAPD1 DRD4 KLHL20 RBBP8NL LARP7 WFIKKN2 BCAR1 CASKIN2
MMP25 GMIP FLYWCH2 TDG ALDH18A1 ERICH6B GGA3 TRIML1 DYRK1A CNOT10 NAXE MAPKAPK5 FRG2B SSPN PIAS1 WASF2 SIRT4 WBP1L ZNF490 BOD1L1 RFPL1 SNRK MTRR MECOM TAL2
KHSRP DOCK6 ZNF497 WDR87 LARP1 IRS1 ZNF208 ZNF124 LGSN PAQR4 DDRGK1 GLIS2 KLHL42 KIF4B MAN2B1 GPBP1 AGO2 TEAD3 GNB2 IL17B CRK TAX1BP1 CABLES2 BICDL2 ATMIN
CYFIP1 NONO HNRNPD SLC16A11 IFI30 IL37 SSBP4 KIFC1 SMIM5 HAPLN4 MIB2 SEPTIN11 RSBN1L SP2 SEPTIN5 ZNF213 PPP2R5E SCGB2B2 LMAN2 ELK3 WBP4 G3BP1 SLC20A1 RHPN1 STT3A
NME1 SLC7A10 TIAL1 ASH1L IQCF3 MPO ZNF263 ELF1 NEMP1 FURIN CHID1 MMACHC THRAP3 GGNBP2 PDK2 KDSR ODR4 HSBP1 OR2M7 GNG13 CWF19L1 FADD FBXW9 DOK3 ZNF239
SLC35E2B JUNB IGF1R CNOT11 DET1 CEP170B CEP135 MYL7 PCBD1 MAPK6 ITPK1 GNB1 HOPX P2RX2 DTWD1 FBXO47 KREMEN2 ABI1 ZNF568 RARRES2 VAC14 GAS6 ZFP41 H4C6 TCHP
OR2T10 KAT6A PGPEP1 NMNAT1 TIMM8A RAC3 OR2T27 BRK1 CDCA3 PHF20 LTA C8orf33 CD151 CATSPERQ TP73 APH1A CPAP AKAP11 RASL10B GALP UBE2L6 FUBP1 ITPR2 PRMT9 RBM18
PTDSS1 PGM3 AKAP1 FAM135A LIN7C PPCDC CBLL1 F5 RGL3 TOMM6 DOCK3 NCOA4 PRDX2 SLC7A9 SLC13A2 REEP1 WDR62 TRMT6 FLII DNAAF8 SLC37A1 ICMT POM121 CPD RABL2B
CALML6 PRKCE ANKRD11 TEPSIN UXS1 ST3GAL6 CHFR TCEAL9 CALHM3 TMEM82 MEP1B GTPBP3 PTPN1 GPR20 SYT10 UGT2B11 GLS FRG2C TM7SF3 PRKCA PLEKHG2 CCDC92

Link: https://depmap.org/portal/cell_line/ACH-000502
